regulation of cell development
Rattus norvegicus, Gene Ontology annotations

Any process that modulates the rate, frequency or extent of the progression of the cell over time, from its formation to the mature structure. Cell development does not include the steps involved in committing a cell to a specific fate.

Identifier: GO:0060284
Parent terms: is a regulation of cell differentiation
Regulates: regulates cell development
Child terms with annotated genes: positive regulation of cell development (545); negative regulation of cell development (319); regulation of eye photoreceptor cell development (2); regulation of skeletal muscle fiber development (12); regulation of neurogenesis (482); regulation of cardiac muscle fiber development (1); negative regulation of respiratory burst involved in inflammatory response (5); regulation of chondrocyte development (5); regulation of establishment of blood-brain barrier (4); regulation of endothelial cell development (21); regulation of cell maturation (41); regulation of hemopoiesis (439); regulation of establishment of Sertoli cell barrier (4); regulation of intestinal epithelial cell development (1); regulation of cardiac myofibril assembly (1); regulation of oogenesis (5); regulation of type B pancreatic cell development (6)
Aspect: biological process
Further genes annotated only to more specific terms: 960
Evidence codes: IEA electronic annotation; ISO sequence orthology

Genes annotated directly (3):
- Atg7 (autophagy related 7): involved in, ISO
- Dusp10 (dual specificity phosphatase 10): involved in, IEA
- Lrp6 (LDL receptor related protein 6): acts upstream of or within, ISO
